Organism: Homo sapiens
Source: ChEA3 tissue library, circulatory
Content: genes co-expressed with the factor in samples of this tissue

Co-expressed genes (300):
BATF2, TAP1, UBE2L6, TAP2, ETV7, GBP1, PARP9, WARS1, DTX3L, RTP4, IFITM1, TLR3, HLA-DOB, TRIM22, EPSTI1, IFIT3, DDX60, UBD, TRIM21, APOL3, SAMD9L, CXCL11, LAP3, IFIT5, LGALS9,
IFIH1, IFIT2, IRF1, PATL1, ADAR, CXCL10, GBP4, OAS2, OAS3, GBP3, OAS1, FAM194C, SP110, HERC6, TRIM14, GBP5, RIGI, IFIT1, SMTNL1, CMPK2, SAMD9, GJB5, APOL1, USP18, MX1,
RP11-113K21.3, RSAD2, SPATS2L, PARP14, PML, TEKT1, SLC8A2, DDX60L, DCLRE1CP1, IFI6, MC5R, ATP2B3, SNAPC1, TTLL6, HELZ2, SLC15A3, GJB4, TDRD7, CMTR1, ZNFX1, ACSM4, MIA-RAB4B, IFI16, ATE1OSP, IDO1,
RP4-641G12.3, SP140L, NHLH1, RP11-730A19.9, RP1-102E24.6, PLSCR1, RRH, LY6E, ISG15, TECTA, SHFL, RP11-686D22.3, FBXO39, SMIM23, SRMS, SLC10A5, SQSTM1, OR7E115P, GBP2, HERC5, MX2, OASL, SLC25A28, NLRP9, RP11-1319K7.1,
RP11-195E2.2, DASS-161H22.6, NLRC5, NXF5, DHX58, ACR, EIF2AK2, TEX2, TRIM64B, OR2I1, IFI44, MAJIN, N4BP1, EPHA8, RP11-1277A3.2, OR2K2, CEACAM20, TRAFD1, BTN3A3, PARP10, IFITM3, GPR142, PNPT1, MYD88, ERN1,
CDC42EP1, SPMIP4, NUB1, FUT7, TRIM25, SPATA22, IRF7, CPO, RP11-195E2.1, PSMB8, IFNA20P, HLA-C, UBQLNL, HSD3B2, EN2, USP36, ZRSR2P1, ALG2, GAL3ST1, IRF9, FNDC7, SEPTIN14P4, SRP68, DPY19L2P5, OLFM5P,
BRPF3, CDV3, AC108448.2, AC009950.1, ACTRT1, SLC6A13, TRIM26, CYP1A1, VWA3A, UGT3A2, LLNLR-304A6.2, SERINC4, IL15RA, GNAT1, PLAC8L1, SUPT6H, TIGD4, RP11-476C8.2, GOLM1, METAP1D, PIP5K1A, SUPT20H, NEURL3, RP11-589M4.2, FOSL1,
ERAP2, HSD3B1, OSBP, HSPA5, UNC5CL, RP11-1348G14.6, HSD17B3, TRPM1, ANKFY1, RPS20P23, CANX, PPRC1, RP11-56M3.1, NMI, PRSS3P4, FCF1P2, RNF114, RP11-12D24.6, TRIM69, LY6G6C, CITED2, COPS2, SAMHD1, RP4-665N4.4, KLRG2,
ZNF311, PALM2AKAP2, CTRB2, TEKT5, KRT10-AS1, AKAP3, CPLX3, STX1A, RRN3, RP11-1094M14.8, PYY, GTPBP1, SP6, ARCN1, AMH, REM2, LRIT3, PPP1R18, OLIG2, TWNK, SMG7, UNC93B1, FAF2, CTRB1, HSF5,
CSF1, GBP7, ABCB11, AMOTL2, BNIP5, ARL14, ATF4, PRDM10, OR10J3, CTD-2521M24.13, CCNB3, MIPEPP3, AC073415.2, MTNAP1, RP11-50E11.2, UBQLN1, EIF4G1, RNF213, RP11-453E17.3, PSMB9, NLGN3, CDK20, NPBWR1, PEA15, PRPS1P2,
FUBP3, CLDN6, TMED10P2, KCMF1, MAG, LRRC59, GOLGA1, BNIP3P11, XXBAC-BPG181B23.6, GAGE13, RP11-6L6.2, APOL2, PRSS51, RPL23AP81, RP5-1055C14.6, RASSF1, PARP12, TRIM44, RP4-713B5.2, FAM216A, RP11-694I15.7, OR52L2P, ZNF285BP, BRAP, ZC3H7A,
MROH8, IFI35, RBCK1, CCDC181, VRK2, IFNB1, RP11-287D1.3, SELENOF, OPTN, ZFAND3, ZNF425, RAB10, NOP14, SMAD3, SLC35G2, RP11-564C24.1, RIMOC1, RMDN3, C16orf96, NKAPL, SLC5A11, FNDC8, ATP6V1G2-DDX39B, NR1D1, NOXRED1

Transcription factor: STAT1 (signal transducer and activator of transcription 1)
